Organism: Gallus gallus
Source: Gene Ontology annotations
Aspect: biological process
Evidence codes: IBA biological aspect of ancestor; IDA direct assay; IEA electronic annotation; IMP mutant phenotype; ISS sequence or structural similarity

Genes annotated directly (6):
- RGS14 (regulator of G-protein signaling 14): involved in, IBA; IEA
- TOP2A (topoisomerase (DNA) II alpha): involved in, IDA PMID:3025219
- FGF2 (fibroblast growth factor 2): involved in, IMP (occurs in neuroectoderm) PMID:16916506
- GNAI1 (G protein subunit alpha i1): involved in, IEA; ISS
- SPG20 (spastic paraplegia 20 (Troyer syndrome)): involved in, IBA; IEA
- GNAI2 (G protein subunit alpha i2): involved in, ISS; IEA

Genes annotated directly: involved in, IEA (26):
CKS1B, ZWILCH, IST1, STAG1, KNL1, LOC121108481, STAG2, GNAI3, KLHL22, SEPTIN2, NCAPD3, STAG3, SPAG5, SPC25, CDC6, SKA2P1, CHMP1B, CKS2, KIF14, SPECC1L, VPS4A, BRE, SEPTIN2L, SKA1, CDC25A,
DSN1

Genes annotated directly: involved in, IBA (4):
CDC27, CDC23, ANAPC7, CDC16

Further genes annotated to more specific terms (82):
- LIF (leukemia inhibitory factor)
- VPS4B (vacuolar protein sorting 4 homolog B)
- CHMP4B (charged multivesicular body protein 4B)
- ORC4 (origin recognition complex subunit 4)
- IQGAP2 (IQ motif containing GTPase activating protein 2)
- CENPA (centromere protein A)
- MYH10 (myosin, heavy chain 10, non-muscle)
- RACGAP1 (Rac GTPase activating protein 1)
- SPTBN1 (spectrin beta, non-erythrocytic 1)
- LOC121106513 (protein TOPAZ1-like)
- DOCK7 (dedicator of cytokinesis 7)
- MTMR4 (myotubularin related protein 4)
- BIRC5 (baculoviral IAP repeat containing 5)
- IQGAP3 (IQ motif containing GTPase activating protein 3)
- INCENP (inner centromere protein)
- ZFYVE26 (zinc finger FYVE-type containing 26)
- SPIRE2 (spire-type actin nucleation factor 2)
- SNX18 (sorting nexin 18)
- STRA8 (stimulated by retinoic acid 8)
- SEPTIN6 (septin 6)
- ARHGEF2 (Rho/Rac guanine nucleotide exchange factor 2)
- RTKN (rhotekin)
- SEPTIN12 (septin 12)
- YTHDF2 (YTH domain family, member 2)
- ZFP36L2 (ZFP36 like 2 zinc finger CCCH-type)
- SEPTIN4 (septin 4)
- RAB35 (RAB35, member RAS oncogene family)
- LOC429032 (rac GTPase-activating protein 1-like)
- CHMP2A (charged multivesicular body protein 2A)
- SNX9 (sorting nexin 9)
- SPAST (spastin)
- CHMP3 (charged multivesicular body protein 3)
- DCT (dopachrome tautomerase)
- RHOC (ras homolog family member C)
- MTMR3 (myotubularin related protein 3)
- KLHDC8B (kelch domain containing 8B)
- PLK1 (polo like kinase 1)
- MYH9 (myosin, heavy chain 9, non-muscle)
- DCTN3 (dynactin subunit 3)
- SNX33 (sorting nexin 33)
- WWTR1 (WW domain containing transcription regulator 1)
- EFHC1 (EF-hand domain containing 1)
- CUL3 (cullin 3)
- RAB10 (RAB10, member RAS oncogene family)
- KIF4B (kinesin family member 4B)
- CHMP4C (charged multivesicular body protein 4C)
- TRIM36 (tripartite motif containing 36)
- DIXDC1 (DIX domain containing 1)
- ANXA11 (annexin A11)
- ALKBH4 (alkB homolog 4, lysine demethylase)
- CHMP2B (charged multivesicular body protein 2B)
- INSC (INSC spindle orientation adaptor protein)
- SEPTIN7 (septin 7)
- CEP55 (centrosomal protein 55)
- LOC768589 (baculoviral IAP repeat-containing protein 5.1-like)
- SEPTIN9 (septin 9)
- GNL3 (G protein nucleolar 3)
- NUSAP1 (nucleolar and spindle associated protein 1)
- SEPTIN3 (septin 3)
- TGFB2 (transforming growth factor beta 2)
- ROCK2 (Rho associated coiled-coil containing protein kinase 2)
- ANK3 (ankyrin 3)
- ANLN (anillin actin binding protein)
- ARF1 (ADP ribosylation factor 1)
- CIT (citron rho-interacting serine/threonine kinase)
- INCENPL (inner centromere protein antigens 135/155kDa-like)
- BBS4 (Bardet-Biedl syndrome 4)
- SPIRE1 (spire type actin nucleation factor 1)
- AKNA (AT-hook transcription factor)
- UNC119 (unc-119 lipid binding chaperone)
- LUZP1 (leucine zipper protein 1)
- ECT2
- MAP9 (microtubule associated protein 9)
- STMN1 (stathmin 1)
- ZFYVE19 (zinc finger FYVE-type containing 19)
- SPIRE1L (spire-type actin nucleation factor 1-like)
- CHMP7 (charged multivesicular body protein 7)
- CHMP5 (charged multivesicular body protein 5)
- WASHC5 (WASH complex subunit 5)
- SEPTIN14 (septin 14)
- SOX5 (SRY-box 5)
- GOLGA2 (golgin A2)

GO term: cell division
The process resulting in division and partitioning of components of a cell to form more cells; may or may not be accompanied by the physical separation of a cell into distinct, individually membrane-bounded daughter cells.
Identifier: GO:0051301
Parent terms: is a cellular process
Child terms with annotated genes: cytokinesis (70); spermatogonial cell division (1); asymmetric cell division (7); stem cell division (7); forebrain ventricular zone progenitor cell division (2); embryonic cleavage (1); spermatocyte division (1); neuroblast division (6)
